Organism: Homo sapiens
Source: ChEA3 tissue library, innate immunity
Content: genes co-expressed with the factor in samples of this tissue

Co-expressed genes (300):
HES1, DUSP2, PTGES3P1, ASTL, PRDM8, SOCS3, ARL5B, GPRC5A, DYRK3, RHCG, RIPK1, NFKBIA, CFAP99, RND1, GADD45B, HES4, FFAR3, SLCO3A1, ACOX3, RASL11A, EFNA1, TNFAIP8, IL10, TNFSF9, NEURL3,
MAMLD1, ACTN2, RBBP8, HAS1, EHD1, SSTR2, TNFAIP3, GPR132, TIPARP, ICAM1, TSLP, CTD-3088G3.8, SHF, ARID5A, RIPOR3, N4BP2L1, TCP10L2, GFPT2, SPSB1, TRIP10, SLAMF1, PTGS2, HIVEP2, TMEM63B, KMO,
SOCS1, CDKN2B, MAP3K8, ZNF277, RNF19B, IL15, LCP2, HPN, RNF122, HPCA, SNN, BCL2A1, RABGEF1, CCL3L3, C11orf96, SBSN, CYRIA, WBP4, HDX, C11orf91, PALS1, ABTB2, KLF9, MGAM, CDCA4,
PFKFB3, IL7, XIRP1, SMIM3, ADA, CEBPD, PTX3, IL1RN, ATF7IP2, CCL4, HCAR2, NIPAL4, EREG, PANX1, TJP2, TRIM25, SLC25A28, CCL4L2, RP11-465B22.3, ZNRF1, CLCF1, MEFV, CCDC9, TICAM1, SDC4,
PML, OSR2, CDC42BPG, NOCT, IL27, DNAJB6, BANP, CTNNBL1, CCL3, MB21D2, FOSL2, ITPKC, ELL, PHF11, LRRFIP2, SCN1B, BCL3, STAT4, HIGD2B, TMEM54, BATF2, SAV1, CAPSL, PMAIP1, TRAF1,
CMAHP, PGM5, IL15RA, ANGPTL4, BLACE, ETV3L, ZBTB42, HEATR9, GTF2B, RBM7, REC8, KIRREL2, DCP1A, ZHX2, HLX, NECTIN2, PDE4B, BIRC2, ELK1, PTPN1, DLL1, INSIG1, TMEM217, NOD1, ANKLE2,
PELI1, KISS1R, ZC3H12A, RP11-12A2.1, APOL2, OASL, TCHH, RHOU, GMEB2, STAT5A, TRAF3IP2, STRIP2, CDC42EP4, SOD2, TRMT44, JUNB, GPR42, GBP2, SLAMF7, CCNJ, SAMD4A, RBM22, IFI44, RELA, ACOD1,
GRAMD2B, ICAM4, ISG20, PPP1R15B, WI2-1896O14.1, TPBG, CSRNP1, ADRB2, LPCAT1, ADM, IL1R1, FOXO3, TUBG1P, TEC, MRPS24, GARIN4, DDX60L, C1orf21, ZC3HAV1, DNAAF1, KRT8P42, SHFL, RBM17, IER5, TNIP3,
CDKN1A, NFKB2, RP11-210H10__A.1, RBBP6, TNF, C9orf152, MMP19, SNAI1, ELOVL7, ZBTB43, MASTL, LIMS2, SELENOK, NANS, EZH2, STX5, TM4SF4, RP11-726G1.1, LCN6, ARFGAP3, SLC22A1, ADIRF, PRPF3, G0S2, IL36RN,
TMEM252, TNIP1, RIGI, IER3, CA13, LY6K, SERPINB1, LHX2, GJB2, DHX58, RYBP, GCH1, RAPGEF2, PPP3CC, CHMP4B, MPZL1, ADORA2A, ELL2, BAMBI, FEM1C, RPS6KC1, CCRL2, TP53INP2, CYLD, PHACTR4,
LSMEM1, NCOA7, AFG2B, GCNT4, PNRC1, DNAJB9, CASP5, USP42, LRRC32, PLAAT1, ZNF654, CCL5, UBE2D1, TMEM185B, RNF149, GGN, TMEM88, BPGM, CCSER2, ERFE, TDRD7, PIM3, ADAD2, APOL1, C2orf76,
CFHR3, SMAD7, EPG5, KLF5, NFKBIZ, ETS2, LRG1, PXT1, NKX3-1, TEX30, SBNO2, MAP2K3, IL2RA, TEX14, ARMCX1, HERC6, VPS9D1, CGAS, BAG1, HELZ2, RAB12, TGIF1, PTGIR, SSUH2, DNAJC25

Transcription factor: THAP2 (THAP domain containing 2)
